Organism: Candida parapsilosis CDC317
Source: Gene Ontology annotations
Aspect: molecular function
Evidence codes: IEA electronic annotation

Genes annotated directly (2):
- CPAR2_201680 (coiled-coil domain-containing protein): enables, IEA
- NUF2 (kinetochore-associated Ndc80 complex subunit): enables, IEA

GO term: kinetochore adaptor activity
The binding activity of a protein that brings the kinetochore and another molecule into contact, permitting those molecules to function in a coordinated way.
Identifier: GO:0140483
Parent terms: is a protein-macromolecule adaptor activity
